# GPI mannosyltransferase activity

Organism: Caenorhabditis elegans
Source: Gene Ontology annotations
Aspect: molecular function
Evidence codes: IEA electronic annotation

Catalysis of the transfer of an alpha-D-mannosyl residue from dolichol-P-mannose to GlcN-acyl-PI bearing 0-3 mannoses during formation of the GPI precursor.

Genes annotated directly (2):
- pigm-1 (GPI alpha-1,4-mannosyltransferase I, catalytic subunit): enables, IEA
- pigv-1 (GPI mannosyltransferase pigv-1): enables, IEA

Identifier: GO:0004376
Synonyms: glycolipid mannosyl transferase activity
Parent terms: is a mannosyltransferase activity
Child terms with annotated genes: dol-P-Man:Man(1)GlcN-acyl-PI alpha-1,6-mannosyltransferase activity (1); dol-P-Man:GlcN-acyl-PI alpha-1,4-mannosyltransferase activity (1)
